Organism: Homo sapiens
Source: miEAA, NPInter mature

microRNAs (6):
- hsa-miR-1227-3p
- hsa-miR-3149
- hsa-miR-3194-5p
- hsa-miR-412-3p
- hsa-miR-512-3p
- hsa-miR-544a

microRNA set: ZNF787
